Gene list: maturation of LSU-rRNA (GO:0000470)
Species: Drosophila melanogaster
Database: FlyEnrichr library GO Biological Process 2018
Set type: genes annotated to a Gene Ontology biological process

Genes (22):
mRpL1 CG8939 CG8545 Non3 RpL7A RpL10Aa RpL7 CG4364 RpL35 CG3817 NHP2 hoip eIF6 RpL7-like CG5033 Ip259 CG13096 Rbm13 RpL10Ab Wdr37 CG6712 CG6724
